Organism: Mus musculus
Source: MSigDB 2026.2.Mm, Mammalian Phenotype Ontology

Members (978):
1700016L21Rik, 2810408A11Rik, 9430015G10Rik, AA467197, Abcb1a, Abcc2, Abcc5, Abcc9, Abcg5, Abcg8, Abl1, Ackr3, Acoxl, Acp2, Acsl3, Acta2, Ada, Adam28, Adap1, Adgrf5, Adgrg3, Adipor1, Adipor2, Adm, Adora2a,
Afdn, Aff1, Agk, Agtpbp1, Aicda, Aim2, Aire, Ajuba, Akap13, Akap9, Aldh2, Amelx, Amt, Ap1g1, Apbb1ip, Apc, Apex2, Apoe, Arb2a, Arhgap15, Arhgap17, Arhgap45, Arhgdia, Arhgdib, Arhgef1,
Arhgef4, Arhgef6, Arid3a, Arid4a, Arid5a, Arid5b, Arpc1b, Asah1, Asb2, Asb7, Asl, Asxl1, Atad2b, Atf2, Atg16l2, Atm, Atn1, Atp11c, Atp13a5, Atp6v0d1, Avp, B2m, B3galt2, B3gnt5, B4galt3,
Babam1, Bach2, Bad, Bag3, Bahd1, Batf, Batf3, Bckdha, Bcl10, Bcl11a, Bcl11b, Bcl2, Bcl2l1, Bcl2l11, Bcl3, Bcl6, Bcl6b, Bclaf1, Bean1, Bhlhe40, Birc2, Birc3, Blnk, Bmal1, Bmf,
Bmi1, Braf, Brd2, Brpf1, Bst1, Btf3, Btg1, Btk, Btnl1, Btnl6, C1ql3, C1ql4, C2cd3, C3ar1, C9orf72, Cab39, Cabp1, Cacnb4, Cacybp, Cadm1, Calcrl, Capza1, Card11, Carm1, Carmil2,
Casp3, Casp8, Cbfa2t3, Cbfb, Cbl, Cbs, Ccdc171, Ccdc88b, Ccl19, Ccl2, Ccl21a, Ccl25, Ccl27a, Ccl5, Ccnd3, Ccr1, Ccr10, Ccr2, Ccr4, Ccr5, Ccr6, Ccr7, Ccr9, Cd19, Cd1d1,
Cd209b, Cd22, Cd247, Cd24a, Cd27, Cd274, Cd28, Cd38, Cd3d, Cd3e, Cd3g, Cd4, Cd40, Cd40lg, Cd44, Cd47, Cd5, Cd59a, Cd5l, Cd6, Cd69, Cd70, Cd72, Cd74, Cd79a,
Cd79b, Cd81, Cd83, Cd84, Cd86, Cd8a, Cd8b1, Cdh17, Cdhr3, Cdk6, Cds2, Cfap119, Cfhr1, Chd2, Chi3l1, Chordc1, Chrna5, Chrnb2, Chst1, Chst3, Ciita, Cimap2, Clcnkb, Cldn3, Clec4e,
Clpp, Clta, Cmtm4, Cnot4, Cog6, Col10a1, Col1a2, Col4a3, Col7a1, Commd9, Copa, Coro1a, Cpm, Cr2, Crbn, Crebbp, Crip3, Crlf2, Csf1, Csf1r, Cstb, Ctla4, Ctsd, Ctsl, Cttnbp2,
Cux1, Cx3cr1, Cxcl10, Cxcl12, Cxcl16, Cxcr2, Cxcr4, Cycs, Cyld, Cyp19a1, Cyp1a1, Cyp27b1, Cyrib, Cytip, Dapp1, Dcaf15, Dck, Dclre1c, Ddx52, Dele1, Dgkz, Diaph1, Dicer1, Dkc1, Dkk3,
Dlgap2, Dlk1, Dll1, Dmtf1, Dnajc11, Dnmt3b, Dntt, Dock10, Dock11, Dock2, Dock8, Dok7, Dph6, Dpp4, Dsg3, Dtnbp1, Dtx1, Duox2, Duoxa2, Dyrk1b, Dyrk2, E2f1, E2f4, Ebf1, Ebi3,
Ecrg4, Ecsit, Eef1a2, Eftud2, Elapor1, Elf4, Elk4, Elmo1, Elmod1, Eomes, Ep300, Epdr1, Epg5, Eps15, Ercc6l2, Erg, Esr1, Ets1, Ewsr1, F3, Fabp1, Fads1, Fam110b, Fam120c, Fam234b,
Fam76b, Fas, Fasl, Fbn1, Fbxl19, Fbxo7, Fbxw26, Fbxw8, Fcmr, Fcrl2, Fes, Fgd3, Fgf23, Fgfr4, Fgl1, Fhip1b, Fibcd1, Fli1, Flt3, Flt3l, Fndc9, Fnip1, Fos, Foxn1, Foxp1,
Foxp3, Fubp1, Fus, Fyb1, Fyn, Fzd9, Gab3, Gabarapl2, Gabpa, Gadd45a, Galnt1, Galr1, Galr2, Gata1, Gata3, Gcnt1, Gcnt2, Gda, Gdf5, Gfi1, Gimap1, Gimap3, Gimap5, Gimap6, Git2,
Glb1l2, Gm26330, Gm36723, Gm5148, Gm5544, Gmds, Gon4l, Got1, Gpatch2, Gpatch4, Gper1, Gpr15, Gpr15lg, Gpr18, Gpr183, Gpr83, Grap2, Grk6, Gsx1, Gt(ROSA)26Sor, H2-Aa, H2-Ab1, H2-DMa, H2-K1, H2-M3,
H2-Q10, H2ax, Havcr2, Hax1, Hbs1l, Hcfc2, Hcls1, Hcn2, Hcst, Hddc2, Hells, Hivep2, Hivep3, Hmbox1, Hmgb1, Hnrnpd, Hnrnpll, Hprt1, Hr, Hrh1, Hspa9, Htr3a, Htra2, Icos, Id1,
Id2, Id3, Ier3, Ifitm1, Ifnar1, Ifnar2, Ifnb1, Ifne, Ifng, Ifngr1, Ighd, Ighg1, Ighg2c, Ighm, Igkc, Iglc1, Igll1, Ikbkb, Ikbkg, Ikzf1, Ikzf3, Il10ra, Il13, Il15, Il15ra,
Il17a, Il17c, Il17f, Il17rb, Il18bp, Il1r1, Il1rl2, Il2, Il21, Il21r, Il23a, Il25, Il27, Il2ra, Il2rb, Il2rg, Il33, Il36g, Il4ra, Il5ra, Il6, Il6st, Il7, Il7r, Ing1,
Inpp5d, Iqce, Irag1, Irf1, Irf2, Irf4, Irf5, Irf8, Itch, Itfg2, Itga4, Itga6, Itgad, Itgae, Itgal, Itgam, Itgb2, Itgb7, Itk, Itpkb, Jag2, Jak1, Jak3, Jchain, Kat6a,
Kcne1, Kctd9, Kdelr1, Kif5c, Kiss1r, Kit, Kitl, Kl, Klf13, Klhdc2, Klhdc7b, Klhl14, Klhl6, Klk8, Klrc1, Klrk1, Kmt2a, Kmt2e, Kras, Krt1, Krt34, Krtap8-1, Lair1, Lama2, Lancl2,
Lat, Lbr, Lck, Lcp2, Lep, Lepr, Lgals3, Lgals9, Lig4, Lmbr1l, Lmod3, Lrfn2, Lrrc3, Lrrc8a, Lrrk1, Lta, Ltb, Ltbp3, Ltbr, Lyg1, Lyl1, Lyn, Lyst, Macroh2a1, Madcam1,
Magt1, Malt1, Maml1, Man2b2, Map3k14, Mapk3, Marchf1, Marchf6, Marchf9, Mavs, Mbd5, Mcl1, Mcm4, Mdm2, Mdm4, Mecom, Mefv, Mertk, Mettl5, Mfap2, Mfng, Mfsd1, Mfsd2b, Mgat2, Mgat5b,
Mgl2, Mgrn1, Micu1, Mir125a, Mir142, Mir146, Mir148a, Mir150, Mir155, Mir210, Mki67, Mkrn2, Mllt10, Mllt6, Mmgt2, Mmp19, Morc3, Mpzl2, Mras, Mrc1, Ms4a1, Msh2, Msi2, Msn, Mtor,
Mtss1, Myb, Mybl1, Myc, Myct1, Myd88, Myo1g, Mysm1, Mzb1, Nbn, Ncaph2, Ncf2, Nckap1l, Ncr1, Ndst3, Nedd4, Nedd9, Nek8, Nfatc1, Nfatc2ip, Nfe2l2, Nfil3, Nfkb1, Nfkb2, Nfkbia,
Nfkbib, Nfkbid, Nhej1, Niban3, Nipal3, Nkg7, Nkx2-3, Nlk, Nlrc5, Nlrp1a, Nlrp3, Nos3, Notch1, Notch2, Notch3, Npas2, Npc2, Npy1r, Nr1d1, Nr3c1, Nrbp1, Nrxn1, Nsun5, Nub1, Nudcd3,
Nup210, Nup98, Ociad1, P2rx5, Pank3, Parl, Parp1, Parp14, Parvb, Patz1, Pax1, Pax5, Paxx, Pbx1, Pbx4, Pcgf2, Pclaf, Pcsk1, Pdcd1, Pdcd1lg2, Pdia6, Pdpr, Pepd, Pfdn1, Pgf,
Pgm3, Phf20, Phf20l1, Phf8, Phyh, Pik3ap1, Pik3c2a, Pik3cd, Pik3cg, Pik3r1, Pik3r6, Pip4k2c, Pkhd1l1, Pkn1, Pknox1, Pla2g10, Pla2g6, Plcd1, Plce1, Plcg2, Plcl2, Pld4, Pnp, Pole3, Pole4,
Polg, Polm, Pou1f1, Pou2af1, Pou2af3, Pou2f2, Ppbp, Ppic, Ppm1d, Ppm1m, Ppp1r18, Ppp3cb, Prdm1, Prdm11, Prkab1, Prkcb, Prkce, Prkch, Prkcq, Prkcz, Prkdc, Prps1, Prr7, Prss50, Prss54,
Prss57, Psmb10, Psmb11, Psmb9, Psme3, Ptch2, Ptcra, Ptdss1, Ptpn2, Ptpn22, Ptpn6, Ptprc, Pycard, Pycr2, Rab13, Rab19, Rabl3, Rac2, Rad50, Rag1, Rag2, Rap1gap, Rap1gds1, Rasa3, Rasal3,
Rasgrp1, Rasgrp3, Rassf2, Rassf5, Rel, Rela, Relb, Rft1, Rfx5, Rgs1, Rgs13, Rgs4, Rgs5, Rhof, Rhoh, Ric1, Rigi, Ripk1, Rnf10, Rnf168, Rnf216, Rnf8, Rorc, Rpl22, Rragc,
Rras, Rras2, Rtp3, Runx1, Runx2, Ruvbl2, Rwdd1, S1pr1, S1pr5, Samd3, Sash3, Satb1, Saxo1, Sbf1, Scmh1, Sdc4, Sec63, Sell, Sema4d, Sema5b, Serf1, Serpina3g, Serpinb2, Serpini2, Sesn1,
Setx, Sfn, Sfrp1, Sgpl1, Sgsm1, Sh2b3, Sh2d1a, Sh2d3c, Sh3bp2, Sharpin, Shcbp1, Shisa6, Siglec1, Siglecg, Siglech, Sik3, Sirpa, Sirt1, Sirt6, Sit1, Skint2, Sla2, Slc11a1, Slc13a3, Slc19a1,
Slc1a5, Slc33a1, Slc37a4, Slc39a3, Slc4a4, Slc7a7, Slfn2, Smad3, Smarcal1, Smc5, Smoc1, Snd1, Snrnp40, Socs1, Socs4, Son, Sorbs1, Sox13, Sox21, Sox4, Sox8, Sp3, Spata2, Spi1, Spink14,
Spink6, Spns2, Sppl2a, Spred1, Ssbp2, St14, St3gal4, St6gal1, St8sia1, Stat1, Stat2, Stat3, Stat5a, Stat5b, Stat6, Stim1, Sting1, Stk10, Stk17b, Stk4, Stra6l, Stx7, Sun1, Syk, Synpo2,
Sytl1, Tacc3, Tagln2, Tap1, Tap2, Tapbp, Tarm1, Tbk1, Tbx21, Tcaim, Tcf12, Tcf3, Tcf7, Tcirg1, Tdp2, Tent5a, Tespa1, Tet2, Tg, Tgfb1, Thbs1, Themis, Thop1, Ticam1, Tifab,
Timd6, Tle4, Tlr4, Tlr7, Tlr8, Tm7sf2, Tmc6, Tmc8, Tmem121b, Tmem126a, Tmem127, Tmem150b, Tmprss6, Tmub2, Tnf, Tnfrsf11a, Tnfrsf13c, Tnfrsf17, Tnfrsf1b, Tnfrsf9, Tnfsf11, Tnfsf13b, Tnfsf15, Tnip1, Tor3a,
Tox, Tox2, Tpp2, Traf2, Traf3, Traf3ip3, Traf6, Traj18, Traj33, Trappc9, Trbv14, Trdmt1, Trex1, Trgc1, Trib2, Trim56, Trp53bp1, Tsc22d2, Tsc22d3, Tshr, Tti2, Tusc2, Twsg1, Txnip, Tyrobp,
Ubd, Ube2j2, Ube3c, Ugcg, Unc93b1, Upf3b, Urah, Usp12, Usp17lc, Usp54, Vav1, Vav2, Vdr, Vegfa, Vpreb1a, Vps13a, Vps13b, Vps33a, Was, Wbp1l, Wipf1, Wnt1, Wnt4, Wrnip1, Xbp1,
Xcl1, Xrcc5, Xrcc6, Yod1, Zap70, Zbtb1, Zbtb16, Zbtb7a, Zbtb7b, Zc3h12c, Zc3h12d, Zdhhc2, Zeb1, Zfand2b, Zfp207, Zfp260, Zfp335, Zfp36, Zfp474, Zfp574, Zfp595, Zfp683, Zfp771, Zfyve16, Zranb1,
Zrsr2, Zscan10, Zswim1

Gene list: MP_DECREASED_LYMPHOCYTE_CELL_NUMBER
fewer than normal number of the cells involved in adaptive immune reactions of the body in most inflammatory and autoimmune diseases, including B cells, T cells and natural killer cells
Exact source: MP:0005016
